Organism: Homo sapiens
Source: Harmonizome dataset TISSUES Text-mining Tissue Protein Expression Evidence Scores
Set type: tissue
Association: protein-tissue associations from automated text-mining of biomedical literature
Measurement: association by text-mining

Genes (356):
SERPIND1, CENPB, RO60, BTNL2, GGNBP2, SP100, FN1, RNF112, TRIM21, SNRNP70, CENPF, CASP3, IMPDH2, STX2, NUMA1, BIRC5, CD79A, GOLGA4, PSIP1, TERT, TOP1, PRTN3, CASP9, TP53, FGA,
GIN1, ST8SIA2, STX1A, NUCLEOLIN, NBPF10, NBPF8, HARS1, PROM1, DHRS11, BAX, HSPD1, FBLL1, ACTA1, TRIM39-RPP21, EEA1, MARF1, IFNA8, IFNA1, SHF, CENPS, COIL, TNF, CASP8, IGHJ3, ANXA5,
SPAG11A, ABI2, RMI2, MPHOSPH6, EGFR, EIF3M, ALPP, PARP1, SPAG11B, NUP35, SUMF2, GOLGA3, ALPG, ALPL, GALNT7, CXCL8, USP47, MMP2, RPP25, RBSN, CDC42, PCNA, BCL2, CHD5, NBPF15,
CCL23, SEPTIN7P2, DRAM1, S100A6, LTF, HDLBP, GUK1, RPL31, TMEM11, SERPINF2, AKT1, APOH, ASAP1, SPMAP2, CCND1, RPL24, TYMS, RNF10, CENPC, USE1, CDK2, TF, IFNA2, COPS5, GAPDH,
ACKR1, STAT3, TNFRSF1A, MYCT1, TSR2, POT1, RPL23A, MPO, SLC19A1, HDAC11, RFX5, HTRA1, PRF1, SP110, KIF20B, ANKS1B, ULBP3, SETD1A, MMP9, ADAP2, AIFM1, PSEN2, CA9, CCNY, SPIN1,
SH3GL2, RAB24, CNTN3, TFPI2, EGFL7, CUTA, SLC2A1, NFKBIA, PSMD4, MYC, RCOR1, CAT, RNASEH2A, IGHV1-69, STAT1, CCNB1, MX1, C1D, CSN1S1, C8G, DCTD, IFI16, MAGEB1, DHX15, ADK,
CENPH, HSPA4, CDH1, GALE, SEPSECS, SPTAN1, EIF4A3, REV3L, PXT1, HMGA2, SLMAP, PMS1, IFNA4, MAPK4, CTSD, SERPINB4, MYCBP2, LIAS, CAPN7, S100A11, RBMX, TSPO, EIF4G1, SKP1, RHOB,
CST5, IL1B, FURIN, CTDSPL, SEBOX, EPS15, SEC62, INPP4B, HNRNPDL, ARID4A, GSTA3, HAMP, RPP21, PLAAT5, GSTA4, POLA1, GSTA2, GSTA1, ARHGEF1, CLIP1, TAP1, JUN, IL6, HIRA, PIGG,
PLK2, ALB, HNRNPC, DUT, IL31RA, TRIM32, KRT8, SKP2, PLS1, TFRC, TNFSF10, STX8, HAUS3, CNDP2, CAND1, ZNF148, H2AC20, H2AC19, H2AC18, MYCBP, NAT10, SOD2, DNASE1, ASPH, A4GALT,
POLE, FASLG, PHIP, IFNG, HSP90AA1, KRT4, CD46, RNASE1, PLK1, LPAR5, TAPBP, NANS, TMPRSS13, LTA, ABCD3, BECN1, CCL20, TNFRSF1B, PTGS2, LPAR4, PSME3, PIKFYVE, CDKN2A, ZNF35, SRSF2,
IGHA1, NLK, NDUFA13, KRT18, PPARGC1B, BMI1, TUBGCP4, PFN1, RETREG1, HACL2, PCSK6, S100A8, ATM, MT2A, NPM1, SMARCA5, MTOR, NDRG1, MDM2, H1-3, EDA, H3C14, H3C13, H3C15, SNAPIN,
HDAC6, DLAT, DMBT1, S100A4, HSF1, MFRP, BCL2L1, AURKA, SRR, PRDX2, RAD23B, CD55, POLD1, RGS11, CLPB, FGFR2, PAG1, CACYBP, RGS10, USF2, PEX2, HCFC1, IGHV3-30, MMP14, F13B,
DTX1, HTATIP2, TBK1, ANO1, IMMT, SECISBP2, ITGAV, RAB13, RAET1E, EIF4E, PHGDH, H2AX, MAGEE1, H3-7, SRL, H3-3B, EVC, H3-3A, SON, HNRNPL, TNFRSF9, TNFRSF14, VEGFC, ITGA9, AHCY,
CDK4, PML, CDKN1A, IFNB1, PTGER3, C1R, GLB1, BSG, PXDN, NBN, GUSB, RPL22, G3BP1, PTGER2, POLB, MIR93, YWHAH, MINK1, HSPG2, RAB10, NASP, HAP1, MT1E, ITGA5, LAMP1,
MATK, SNRPD1, C1S, PAK4, CALCOCO2, VCL

Set: laryngeal cell line
